Disease: combined oxidative phosphorylation deficiency 40
Species: Xenopus tropicalis
Database: Alliance of Genome Resources disease annotations
Description: A combined oxidative phosphorylation deficiency that has material basis in homozygous or compound heterozygous mutation in the QRSL1 gene on chromosome 6q21.
Identifier: DOID:0112117
Synonyms: COXPD40; QRSL1-related COXPD; QRSL1-RELATED DISORDER
Parent terms: is a autosomal recessive disease; is a combined oxidative phosphorylation deficiency
Evidence codes: IEA electronic annotation

Associated genes (1):
- qrsl1 (QRSL1, glutaminyl-tRNA amidotransferase subunit A): implicated via orthology, IEA based on QRSL1 (Hsa)
